Set: MP_BIDIRECTIONAL_CIRCLING
Species: Mus musculus
Database: MSigDB 2026.2.Mm, Mammalian Phenotype Ontology
Description: circling behavior exhibited in both clockwise and counterclockwise directions
Exact source: MP:0001395

Members (25):
Atp6v1b1, Cdh23, Chd7, Clic5, Cycs, Espn, Fign, Grxcr1, Kcne1, Kcnq1, Lhfpl5, Lmx1a, Myo6, Nr4a3, Pcdh15, Rubie, Slc26a4, Sobp, Sox2, Tbx1, Tbx10, Tmie, Tomt, Ush1g, Zeb1
